Organism: Aspergillus nidulans FGSC A4
Source: Gene Ontology annotations
Aspect: biological process
Evidence codes: IEA electronic annotation

Genes annotated directly (1):
- ANIA_02053 (nucleoside transmembrane transporter FUN26): involved in, IEA

GO term: nicotinamide riboside transport
The directed movement of a nicotinamide riboside, which is a pyridine-3-carboxamide covalently bonded to a ribose sugar, into, out of or within a cell, or between cells, by means of some agent such as a transporter or pore.
Identifier: GO:0034258
Parent terms: is a nucleoside transport
